positive regulation of conidium formation
Aspergillus nidulans FGSC A4, Gene Ontology annotations

Any process that activates, maintains or increases the frequency, rate or extent of conidium formation, a process of producing non-motile spores, called conidia, via mitotic asexual reproduction in higher fungi. Conidia are haploid cells genetically identical to their haploid parent. They are produced by conversion of hyphal elements, or are borne on sporogenous cells on or within specialized structures termed conidiophores, and participate in dispersal of the fungus.

Identifier: GO:0075307
Parent terms: is a positive regulation of cell development; is a positive regulation of sporulation; is a regulation of conidium formation; is a positive regulation of asexual reproduction
Regulates: positively regulates conidium formation
Aspect: biological process
Evidence codes: IEP expression pattern; IGI genetic interaction; IMP mutant phenotype

Genes annotated directly (12):
- ivoA (uncharacterized protein): acts upstream of or within, IMP PMID:5366214
- fluG (extracellular developmental signal biosynthesis protein FluG): acts upstream of or within, IGI with AspGD:ASPL0000002124 PMID:7926755; IMP PMID:7926755
- flbD (protein flbD): acts upstream of or within, IMP PMID:22798393; IMP PMID:7883170
- abaA (transcription factor AbaA): acts upstream of or within, IEP PMID:2823119; IMP PMID:5366214; IMP PMID:8056325
- dop1: acts upstream of or within, IMP PMID:10931277
- stuA (regulator stuA): acts upstream of or within, IMP PMID:5366214
- brlA (C2H2 type transcription factor BrlA): acts upstream of or within, IEP PMID:2823119; IMP PMID:2823119; IMP PMID:3293800; IMP PMID:5366214; 1 more
- flbB (protein flbB): acts upstream of or within, IMP PMID:17993569; IMP PMID:21423749
- medA (transcriptional regulator medA): acts upstream of or within, IMP PMID:5366214; IMP PMID:8056325
- wetA (developmental regulatory protein WetA): acts upstream of or within, IEP PMID:2823119; IMP PMID:2180753; IMP PMID:5366214
- flbE (protein flbE): acts upstream of or within, IMP PMID:19007409
- ANIA_01661 (protein ricA): acts upstream of or within, IMP PMID:23002107
